OPN1SW (Homo sapiens): relations recorded in MSigDB transcription factor motif sets

OPN1SW has its expression controlled by LEF1; NR3C1; RORA.